# Tmem25

Organism: Mus musculus
Source: miEAA, miRTarBase mature

microRNAs (8):
mmu-miR-130a-3p mmu-miR-130b-3p mmu-miR-19a-3p mmu-miR-19b-3p mmu-miR-301a-3p mmu-miR-301b-3p mmu-miR-466f-3p mmu-miR-721
